Organism: Mus musculus
Source: miEAA, miRBase Seed family mature

microRNAs (1):
mmu-miR-335-3p

microRNA set: UUUUCAU
